primary autosomal recessive microcephaly 3
Rattus norvegicus, Alliance of Genome Resources disease annotations

A primary autosomal recessive microcephaly that has material basis in homozygous or compound heterozygous mutation in the CDK5RAP2 gene on chromosome 9q33.

Identifier: DOID:0070286
Synonyms: CDK5RAP2-RELATED CONDITION; MCPH3
Parent terms: is a autosomal recessive primary microcephaly
Evidence codes: IEA electronic annotation

Associated genes (1):
- Cdk5rap2 (CDK5 regulatory subunit associated protein 2): implicated via orthology, IEA based on CDK5RAP2 (Hsa)
